microRNA set: G protein-coupled receptor binding (GO:0001664)
Species: Mus musculus
Database: miEAA, GO Annotations indirect mature

microRNAs (99):
- mmu-let-7b-5p
- mmu-miR-106a-5p
- mmu-miR-1195
- mmu-miR-122-5p
- mmu-miR-124-3p
- mmu-miR-128-3p
- mmu-miR-129-5p
- mmu-miR-135a-5p
- mmu-miR-136-5p
- mmu-miR-139-5p
- mmu-miR-155-5p
- mmu-miR-15a-5p
- mmu-miR-16-5p
- mmu-miR-17-5p
- mmu-miR-181a-5p
- mmu-miR-181b-5p
- mmu-miR-181c-5p
- mmu-miR-181d-5p
- mmu-miR-1843b-5p
- mmu-miR-1894-3p
- mmu-miR-1896
- mmu-miR-190a-5p
- mmu-miR-1912-3p
- mmu-miR-1968-5p
- mmu-miR-1971
- mmu-miR-1981-5p
- mmu-miR-19b-3p
- mmu-miR-1a-3p
- mmu-miR-200b-3p
- mmu-miR-20a-5p
- mmu-miR-24-3p
- mmu-miR-26a-5p
- mmu-miR-296-3p
- mmu-miR-297a-5p
- mmu-miR-297b-5p
- mmu-miR-297c-5p
- mmu-miR-301b-3p
- mmu-miR-3082-5p
- mmu-miR-3087-3p
- mmu-miR-3089-5p
- mmu-miR-3093-5p
- mmu-miR-30e-5p
- mmu-miR-3102-3p
- mmu-miR-3108-5p
- mmu-miR-3110-5p
- mmu-miR-3112-5p
- mmu-miR-324-3p
- mmu-miR-329-3p
- mmu-miR-33-5p
- mmu-miR-3470b
- mmu-miR-3471
- mmu-miR-34b-5p
- mmu-miR-362-3p
- mmu-miR-376c-3p
- mmu-miR-377-3p
- mmu-miR-382-5p
- mmu-miR-409-5p
- mmu-miR-411-5p
- mmu-miR-425-5p
- mmu-miR-451a
- mmu-miR-466b-3p
- mmu-miR-466c-3p
- mmu-miR-466d-5p
- mmu-miR-466f
- mmu-miR-466f-3p
- mmu-miR-466i-3p
- mmu-miR-466i-5p
- mmu-miR-466k
- mmu-miR-466l-5p
- mmu-miR-466p-3p
- mmu-miR-466q
- mmu-miR-467f
- mmu-miR-5098
- mmu-miR-5101
- mmu-miR-5125
- mmu-miR-5135
- mmu-miR-539-5p
- mmu-miR-541-5p
- mmu-miR-665-3p
- mmu-miR-669b-5p
- mmu-miR-669c-3p
- mmu-miR-669c-5p
- mmu-miR-669f-3p
- mmu-miR-669h-3p
- mmu-miR-669k-3p
- mmu-miR-669n
- mmu-miR-669o-5p
- mmu-miR-694
- mmu-miR-7018-3p
- mmu-miR-7023-3p
- mmu-miR-7068-3p
- mmu-miR-742-3p
- mmu-miR-743a-3p
- mmu-miR-743b-3p
- mmu-miR-759
- mmu-miR-764-3p
- mmu-miR-7b-5p
- mmu-miR-804
- mmu-miR-9-5p
